GO term: negative regulation of telomere maintenance via recombination
Species: Sus scrofa
Database: Gene Ontology annotations
Description: Any process that stops, prevents, or reduces the frequency, rate or extent of a recombinational process involved in the maintenance of proper telomeric length.
Identifier: GO:0032208
Synonyms: down regulation of telomere maintenance via recombination; down-regulation of telomere maintenance via recombination; downregulation of telomere maintenance via recombination
Parent terms: is a negative regulation of telomere maintenance; is a regulation of telomere maintenance via recombination; is a negative regulation of mitotic recombination; is a negative regulation of DNA recombination at telomere
Regulates: negatively regulates telomere maintenance via recombination
Aspect: biological process
Evidence codes: IBA biological aspect of ancestor; IEA electronic annotation

Genes annotated directly (1):
- TERF2 (telomeric repeat binding factor 2): involved in, IBA; IEA
